Organism: Mus musculus
Source: Gene Ontology annotations
Aspect: biological process
Evidence codes: IEA electronic annotation; IMP mutant phenotype; ISO sequence orthology; ISS sequence or structural similarity

Genes annotated directly (3):
- Hnrnpa2b1 (heterogeneous nuclear ribonucleoprotein A2/B1): involved in, ISS; IEA; ISO
- Tgfbr2 (transforming growth factor, beta receptor II): involved in, IMP (has input RNAcentral:URS00005C2A6D_10090; occurs in smooth muscle cell; has input RNAcentral:URS0000527F89_10090; occurs in smooth muscle cell) PMID:25801897
- Ybx1 (Y box protein 1): involved in, ISS; IEA; ISO

GO term: miRNA transport
The directed movement of microRNA (miRNA) into, out of or within a cell, or between cells, or within a multicellular organism by means of some agent such as a transporter or pore.
Identifier: GO:1990428
Synonyms: microRNA transport
Parent terms: is a RNA transport
